dna
Homo sapiens, Harmonizome dataset GeneRIF Biological Term Annotations

Set type: biological term
Association: gene-biological term associations from literature-supported statements describing functions of genes
Measurement: association by literature curation

Genes (2451):
GBA1 GATA2 RAP2B DDX39B CHD5 UBE2I NLRC4 HIVEP3 ACTR8 LIG1 LAMB3 NRG1 FLI1 SAT1 GTF2B MEPE SDHC STRA6 BLOC1S4 IDH1 CXCL10 TACR1 DHX9 ATF1 ABCF1
DNASE2 ESPL1 HSPB1 TOP1MT TRRAP ONECUT1 PRKCD APCS MAGEA9 MMP2 SUCLG1 CYP2A13 CSF2RA NEIL1 DNMT3L HLA-DRB5 TIMP1 FBXO16 TAF6 PARK7 SKI IRF5 IL32 MIR34A CENPC
SULT1A1 SEPTIN7 DSPP GATA1 FOXA2 PIK3CG C4BPB MDM4 ALX4 F2 POLDIP2 AP2A1 EGF CD4 MAPK8 ALG1 KRIT1 PUF60 ICOS MIR9-3 KIR2DL4 PARP2 NPM2 SASH1 PBX1
GEMIN4 PTGS1 LRRC4 ZSCAN18 EP300 SMG6 PLAU BMP6 SOX10 SCD SDC1 PNP ZBTB7B PTGS2 GLRB TNKS IL17F TP53I3 THOC5 HR RHOA DNASE2B GANAB NUP153 CIITA
SFRP1 G2E3 MIR29B2 EFEMP1 EHMT1 NFU1 BAP1 PARG ORC6 SDHB YWHAQ HEXA FZD9 CXCR4 CLK2 LPL ETV4 DICER1 EGR1 MTERF2 TREX1 TEN1 MYCN PMS2 HDAC4
SERP1 PRMT7 RIPK1 MIR129-1 NONO SRC SLX4 LEPR KIF11 PPP4R3B POLD4 MUC17 SLC2A4RG GSTT1 SUMO2 MIR210 ERG RP1 CPA6 MEIS2 SLC22A8 DDIT4L NEWENTRY LIPC S100A11
IKBKG RAD17 SOX17 TOP3B TIA1 OPCML SOCS7 ROCK1 ZHX2 MIR133A2 TLK1 MMP9 VRK1 DEFB1 INSR MPLKIP CASZ1 BANP CLDN5 CENPB HSF1 XDH APCDD1 GADD45G HIP1
WT1 MIR17HG MIR503 GFI1 LAMTOR5 CBY1 RAD51AP1 MCM3AP GKN1 MAPK14 HOXA13 SELENOP MBD2 TOPORS SLC26A5 MT-ND1 USP47 NSD2 RAB29 CNOT8 RIGI PPP1R15A CD44 CAPN1 MIR200C
PRPF19 BRD4 IRS1 RPS27L ABCB6 PRDX2 CLSPN RRAD CSE1L HSF2 ALDH1A2 BRCA1 ZMAT4 DIRAS3 TLR9 EZR SYT14 ANXA5 FILIP1L PSMD6 PMS1 ITGAL IL11 ABL1 FGB
MT-CO3 CD8B KIR3DS1 CDK9 INTS3 TRIM28 SMU1 IL6 TSG101 SNAPC2 STAT5A POT1 SCGB3A1 RAD52 PLD2 BNIP3 IL15 HIPK2 MAD2L2 ALPI NR3C1 NQO1 RASSF7 FANCB MIR96
PPARG RARRES1 LMO3 PPIA MSX1 RAPGEF2 NPSR1 SPRY2 BIRC2 MEOX2 FBH1 CCNG1 PML E2F1 MIR185 TNFRSF10D JDP2 SPIN1 DHFRP1 SELE INSIG2 OPA1 C1QC PAXX DSC3
CREBBP COL7A1 MLLT3 CCL19 CXCL8 SP100 TLR3 FRA16D CD177 NUP42 BMAL1 PITX1 ABCC1 TAP1 SFTPB ILK MIR124-1 KAT8 PKD1 MMACHC ORC2 TRARG1 CYP2D6 PPP4C PCLAF
MTAP POLK NFIX CBX4 HSP90AB1 MCM7 ARX MIR125B1 PRDM9 C9orf72 KL ZBTB47 SMC5 GYPB YY1 PDYN TRIM24 PRDM2 TCF4 MAOA PIWIL1 CLOCK SLC8A2 PRL STAT5B
ERCC8 ZBP1 MT-TK OPRM1 CLCN5 SUMO4 HDAC6 COPS2 TPP1 MLXIPL INO80C NPC2 GAB1 PGK1 ARID1A CXCL12 PRSS21 CAMP SPDYA SAMHD1 ITIH5 DTL TYRP1 PALMD HPSE
WRNIP1 DNAJC15 AIMP2 CD46 ITGA6 TCF23 CRX BMI1 SHC1 MIR34C PTPN11 FBXO5 RNF8 PKM TIMELESS MICB CD163 SPI1 BAG6 MET NPC1 MTPAP MUTYH IGF1 USH2A
ASF1A SPRY4 MTSS1 IL7R USP11 LEP FOXO3 CSNK2B CDC25A TWIST1 KCNMB1 DMC1 MSL2 NAT1 PROP1 PARP4 MEF2A USP20 KAT5 APOBEC3C HSD17B1 KLF4 MIR122 LIG3 OTUB1
MIR155 NTRK1 AGO1 RPA1 MPV17 MAX ZBTB4 IFNL2 BMP2 TGIF1 HLA-DRB1 PVR DAPK2 MTA1 CTSS SNRPE WRAP53 EPAS1 CHRM3 SLBP MIR496 GSTM1 UBA2 AAAS RPS6KA3
PEA15 CLK1 RAD54L PSEN2 MCHR1 IGHMBP2 GPT CDKN1A CUL4B HEXIM1 CCND2 SOD3 DDX17 S100P PDGFRB CCDC134 CYP2A6 CREB1 THAP1 SMC1A CEP290 RTEL1 TRDMT1 MED1 PMAIP1
APOBEC3H PRB2 GZMH PDCD6 IRF3 COL1A1 GNMT LMAN1 MATR3 IL2 SUCLA2 VWF LRWD1 TFB2M POU2F1 MUC5AC TGM2 COL2A1 SMCHD1 XRCC2 SNAPIN LRP5 ZNF420 SIRT7 KPNA4
HOTAIR FGFR1 VCP SMC3 ZC3HAV1 POLE PLCB1 PRKG1 NUCLEOLIN SLC22A2 PDCD10 CCDC6 HTT H2BC26 HMBS PIK3R3 PSME4 PHOX2B CXXC4 MCM9 HIF3A GHR ZEB1 TP53INP1 RASSF6
STAT6 DAB2 H2AX SAP30L SSBP2 POLD3 ZEB2 FOXF2 HHIP CETP MIR375 BUB1B IL15RA NRAS HDAC1 TBC1D7 CDK4 CCNE1 PXN FOXO1 CD70 DTX3L NEFL ETV6 LRRK2
SPRY1 DKC1 TBX1 SCYL1 NFIC TFDP3 ERCC6L SUV39H1 HDAC3 HAS2 MIR941-1 RFX5 PDZD2 ITGA2 FADS2 DUOXA2 HUS1 TICRR ULK2 MT-ATP6 H3C1 FAS AGTR2 EDA MIR145
HFM1 HMGA2 CDK5RAP3 FZR1 PARP3 PCNA SERPINA1 FUS MIR34B CHD1L ZBED1 BSCL2 SPTY2D1 HOXA4 KDM2A TP53BP2 ALOX15 CDC45 CEBPG NANOG TP53AIP1 ID4 NLRP3 FUT2 P2RX7
NFYB THADA LMO2 TMEM106B NPAS2 HNRNPA1 PKP1 STAT2 NUP98 RRM2B POLR2H SRF CYREN MTM1 PHLPP1 PON3 APBA2 MIR27A SFN HNRNPA2B1 FKBP3 HPRT1 APOBEC3A USF2 HNRNPK
FANCI TET2 MACROD1 MLH3 CREM KDM4D RGS7 NCOA6 EIF4G1 USP1 TLR7 SOX2 CYP27B1 MAGEA1 STAT3 GSTT2B CHD3 MIR93 CASP7 NCK1 FANCE F11 CTNNB1 TPMT BCR
NLRP7 RECQL5 FGF2 ATG13 MX2 SPIDR FAAP24 NTRK2 KIF1A MAPK13 GSPT1 CHTF18 SULT1A3 ERVW-1 H4C14 S100A4 DYNC1H1 MBD4 SLC12A6 PCK2 BECN1 TAF12 ANGPT2 RAD9B MAP1S
CSNK1A1 NCOA7 E2F3 DDX1 G6PD CDKN1C NR3C2 MUC4 DHFR DEFB103A MIR126 RBM39 LIF PTGER2 DUSP3 H3-3A TMPRSS11A TREML4 H2AC21 RBBP8 MAP2K4 GLI2 PRDX1 ATAD3A POLL
ABCB8 AHR MT-TI SNAI1 ACSL3 NME2 LATS2 DIABLO FGFR3 TFPI2 ABO H4C16 E2F6 ITGAV INHA DNMT3A MCM4 SLC9A2 CHTF8 BCL11B RAD51 HMGN2 RUVBL1 ACTBP2 LORICRIN
EP400 RFX1 IL20 ABCG2 BAG1 SDHA MIR130B SLC26A1 CDKN1B BCAR1 PIP PEBP1 FKBP5 CENPA PAX3 IRF9 TTN ARF1 RELA TNC NOLC1 USP16 PIN1 FANCD2 TIMP3
HSPD1 KDM2B NUP88 BTG2 PRKCB POU3F4 RANBP2 KLF5 VHL CDC25C CCNA1 E2F4 DCLRE1B CTCF PIF1 RARB CYP1B1 AIFM2 APOBEC3B RAF1 UNC5A POMGNT1 NEK2 TP53 TNFSF13B
CBX3 HMGB1 NKX3-1 IFIH1 HSPA1A CHAF1A CXCR3 ROBO4 H3-4 TOP2A MIR485 NPPC FOXP3 MCM5 ATF4 HSD17B12 TP63 SOX1 NPM1 HOPX MCM3 ALKBH8 USF1 TMC1 ACVR1
ADRB2 CHEK2 CLCN2 FFAR1 ZNF143 TEP1 ZNF467 PAX9 SCGB1A1 VPS33A KIF4A PRKDC C4BPA MIR182 ILF2 KDM4A TCEA1 GALT TMEFF2 DNTTIP1 NFATC3 MIR451A PRPH2 ATL1 DCK
MSH2 POLA1 MEF2C KRT9 MYO6 MIR27B CNGB3 ZAP70 BRSK1 FLT1 CHD4 COMP HTATIP2 ALPP MUCL3 RASGRF1 SKIL MEF2B CAV1 MT-ND4 CDCA2 RAPGEF3 DBF4 ATG12 STX6
FOXM1 ACVR2A ALKBH4 MYO18A CECR2 MSH5 PPP1R13L STAG2 OGG1 MUM1 MSH6 OTX2 RB1 HRAS RPAP3 ARID4A TSC2 ELAVL1 AMD1 FOXC1 FASN MTHFR RALGDS PPM1D SMAD1
MIR124-2 SOX9 SEPTIN6 TNFRSF13C NABP2 KEL XAB2 PLK2 ATF3 CD80 CCNB1 RDM1 SSBP1 ACR DACH1 MT-CYB PITX2 GALR2 BTK TYMP G6PC1 FKBP6 NOP53 TBX5 DNASE1L2
HLTF PDGFA NR2E3 UBC ZBTB16 SIX1 AGT RAD51B CDX2 EPHX1 CDK5 SMAD3 CUX1 TMEM8B CELA2A RBL1 DR1 ASNS MAEL IKBKB MYT1 EZH2 ADH1B NPHS1 UBA1
PPM1G XRCC1 KIR2DL2 RHD CCR5 PDCD1 NCOA4 NOTCH3 SFRP5 CYTIP JUP MSL1 LRIG1 PPP2R5A BCLAF1 DSCC1 PCNT CLK4 SLC19A1 TBK1 PTEN STAT4 SUMO1 MIR17 MT-ND6
GATA6 NDUFC2 IL3 MIR146A PURA ZNF217 ERCC3 NHEJ1 EGLN2 FGF1 CTC1 AKAP8 LONP1 FTL RET ZFP36L2 ITCH PAWR THG1L IPO7 GCM2 RBM14 PIAS1 AGTR1 RB1CC1
MAGEC2 NUDT1 DOT1L NFYA LRP10 MCM8 PGR ARRB1 FUT2BP SUZ12 DDIT4 F8 SUMO3 DDA1 UBN1 CHD9 MYBBP1A SDHD NR4A3 DMAP1 DAZL IL13 KLF1 RUNX1 GLYAT
PPARGC1B GMEB2 MYO5B ATP7B NUDT15 MT-CO2 ITGB2 CDC7 IQGAP1 SRY SLC28A1 KCNQ1 PTH ABCA1 HOXD4 NMRAL1 ZNF333 CDC20 RAD54B INO80 IMPDH1 OTUB2 DUOX2 PADI4 THBS1
SMG1 NCSTN RNF7 C1D FLNA OCA2 CBX1 GSK3B ICAM1 MYO15A TERF1 EMD HMGCL DEAF1 SPP1 UGT1A6 FES DDAH1 DUSP22 NR2F2 COPS6 NKX2-2 SMO ROBO2 MTERF1
CBFA2T3 ILF3 BMP4 VIM KCNJ11 KIR3DL3 RIF1 KMT2B KCTD10 PAGR1 MIR152 NEIL2 HIRA RNF111 PIN4 ARID5B DLX3 AIM2 HSPB8 PDLIM5 CRABP1 RBMX IPO4 PEG3 NOS3
TAF4B RMI2 YARS1 NEUROD1 AXL SPARC KIR3DL1 COX7A1 CENPW PSIP1 ATRX CIZ1 CLDN1 ZFP36 OFD1 BID LEMD3 FAAP100 MT-ND5 MTR ERMAP REXO2 DEFB4A PHB1 TTI2
MKI67 MUC1 CCL11 PITPNM1 CPT2 STIM1 RAC1 NHLH2 SHH HNRNPUL2 THRB HTR1A MT-TL1 MMS19 HSP90AA1 ZNF668 POU6F1 SORT1 RPRM SOD2 CYP1A2 C3 CNP PRKD1 ORC1
NR4A1 BABAM1 PPARGC1A MCOLN1 FXN BRIP1 IRAK1 IPPK IGF1R NOVA1 RNF144A CDK2 POLG2 HNF4A FANCA POLE2 PPP6C HBB LMNB2 TOPBP1 USP7 CASP9 POMC NCOR2 MIR15B
RN7SK CYTL1 CHRNA4 HLCS SMARCA2 CHRM2 XRCC6 GRM3 SIRT3 XPC GPX1 POSTN PRF1 RMI1 IHH TCF7L2 NPC1L1 PHACTR3 CDO1 SOST SYNE1 UBR5 ZPBP2 SIGLEC14 CDC73
PIK3CA MEN1 CDK12 CDC25B JUND LCT DEK SLC41A1 TNFSF11 PDIA3 CLCNKB PRDM16 PINK1 NFATC1 GH1 ENAM DYNLL1 RRM2 IFNB1 GSTM2 HSPA4 HIC1 APOBEC3G DOK1 SMUG1
RAB34 PRMT1 DMBT1 IL21 HAT1 OLR1 APTX BCL6 SUPT16H KIR3DL2 NOTCH2 SPG7 HNRNPD SLC22A3 CFH MCL1 ANAPC2 TRPV1 STN1 EMSY FOXP2 ABCC6 MRE11 H2AZ1 HMGA1
PPP2R2B GDE1 POLG PANK2 ANG NOS2 SP3 BPI HRG CCNF RO60 CBFB SLPI ADRA2A RPA2 MIRLET7B UBE2C FST HSPA1B ATP6AP2 RAD51C RAD9A GATA4 ERN1 GTF2H4
GDF15 AHCY ECRG4 AICDA NAP1L1 SGCA KIN TFF1 TBP PPARD PLSCR1 ETS1 FIP1L1 MAF H1-2 API5 OAZ1 APLF CACNB4 VDR ITGB1 RAD21 OSMR CHRNA1 CCNT2
TSN UVRAG PDGFRA RCC1 MIR148A TRIB3 PTCH1 NEDD8 CD40LG MITF CCAR2 TRPS1 CDKN2AIP ECT2 CTSL MIR212 THRAP3 GNE HAND2 IL18 TFB1M RNF2 RTN1 MBD1 NOTCH1
COL5A2 NFATC2 GLI1 MIR200B MIR205 PDX1 ADAR RBPJ MSRB3 ABCA4 MYD88 EWSR1 MAGEA11 PIWIL2 ALDH2 HNF1B RCC2 RFWD3 FCGR2B FAN1 ZFP36L1 NR5A1 TAF9 EBF1 SART3
LMNA NAA11 NDRG1 G0S2 TNNT1 MIR141 NEK6 CUL5 APAF1 MIR143 EIF3A AVP CIDEA PIM1 TRPM2 ERBB2 ABCB1 UGT1A10 ERBB3 TEAD1 CCL21 MAPK3 HTRA1 MIR148B ALCAM
DDX11 TBX4 IL1RN TCF3 CEBPD MTERF3 MUS81 TBX2 PLAGL1 RFC3 MIR203A NR1D1 RNF40 CCNH ISG15 HSF4 KMT5A HTR2A HOXA9 MT3 DIO2 KIRREL2 GEN1 TNFRSF10A CEP164
CASP1 BATF UBE2B DCAF17 SKP2 HSPB6 MSH3 ZSCAN10 HEXB PPA2 HERPUD1 NET1 GPR87 MIR1-1 ITGB4 ENG WNT2 DNA2 NR0B1 PRSS50 TMEM109 HOXD13 NFYC MIR29B1 MIR21
ATF2 CCKBR LGALS1 ARNT CDA NUPR1 ANXA1 CCNG2 KDM4B EME2 PF4 SYNE2 IFNG MIR29C HOXD3 SMAD2 ACE ENO1 RNF4 TWNK LCN2 PAX5 FHL1 OLFML3 POPDC3
ID2 AQP1 POMT1 MPZ FUT3 CST6 TET3 SETD7 PTBP1 RECQL HP GHRL CFAP100 DYRK1A ELOVL4 ACD PIK3C3 PCSK9 JAK1 KRT23 HCFC1 NME1 NR0B2 TRB MUC3A
KLK6 JAK3 CYBA MIR1247 ERCC6 MIR20A PTP4A3 CBR3 EXO5 NSMCE2 LRRC3B IFI30 GADD45A EN1 SENP7 PIAS4 DCN DCLRE1C XRCC3 PLK1 TAOK1 GTF2H5 PARP1 FBN1 BHLHE40
CSF1R PRIM1 DIDO1 SERPINE1 SMARCA5 CDC14A POLD2 POLI DMPK POLQ FGFR4 CRYAB STUB1 ALKBH2 CASP10 ZIC2 HGF SETX RNF168 TBXAS1 NEIL3 TPM1 MIR101-1 RSF1 IL2RA
FANCM RAPSN AGO2 MIR16-2 CD81 SS18L1 FANCC CDH1 TRAF3 DHX36 SMAD7 SLC24A4 PDLIM7 FGF7 TTK ITGB3 ANK3 FDFT1 SLC26A6 RNF169 PARP9 CYP7A1 ASCL2 MOS RUBCN
EGFR SHOX GPR180 FZD4 RAG1 CFL1 MVK MIR1260B ANXA2 NPPA RBL2 JMJD6 ERCC6L2 MICA RXRA CSAG2 CDKN2A CDK11B BACH1 BLM KMT5C IFI16 RND3 IL1A POLA2
TNPO3 HLA-DQA1 MST1R SFTPA1 CHAF1B ORMDL3 NFKB2 HOXA10 TBX22 SOD1 BBC3 RHOB PER2 CD207 NF1 CTR9 BTG3 SLC26A4 SMN1 CD28 DROSHA PIDD1 DDX41 CXCL2 GAD1
AGER RASSF1 TOP1 FLT3 FOXA1 MAOB L1CAM KEAP1 GJB1 CD24 ABCG8 H19 BCL2L2 FANCG TRIP12 LATS1 NAT10 SLC6A2 PDCD5 HLA-B GNAQ MAL EXOSC5 NR2C2 JMY
RFC1 ALOX12 TAF4 FBXW7 SATB1 CSNK2A1 NDP CD8A KDR HBE1 KRT1 POLB NSG1 GLP1R UBTF PTK2 NEDD4 GNAS RAD23B COL1A2 BDNF KDM5A CGAS STRAP ERH
XIAP ADCYAP1 SSRP1 GJB2 PCSK6 FGF10 MPG PAX6 RRM1 EME1 INTS6 A1CF TCEA2 ESR2 DDX5 GATA3 MYC GOLPH3 STING1 PON1 MEIOB LYN TCERG1 IGFBP3 ZBTB33
DLK1 EEF1D APOC2 STX11 SEPTIN9 RYR1 DNASE1 WWOX SLC4A4 ZIC1 NBN PRIM2 LCMT2 OGT CHRNA7 DDX4 TGFB1 FGFR2 APEX1 SERPINA5 NUSAP1 NOS1 PAXIP1 LTF EXO1
DHCR24 CRYZ HDGF BCL2L1 GSDMB CDK1 TXNIP CYP51A1 ALG6 GNA11 PLS3 FABP4 TCOF1 DMD H1-7 CCNA2 LPP VAPA CXCL13 POLD2P1 CDC14B CSF2 KLF6 ODC1 SETMAR
IL12B XRCC4 RHBDF2 PHF2 ATR OXTR RUNX2 GTSE1 EPHB6 PON2 NASP USP15 CPS1 NCK2 APEX2 MIR29A SYF2 RCHY1 UIMC1 DNASE1L3 MCM10 ATRIP SOCS3 IL4 PSME3
XPA CD14 PRAME ALKBH1 USP45 MST1 SAFB CYP2R1 LGR5 FHIT ANKRD11 HMBOX1 MDC1 RPA4 PPP1R10 NFKB1 ANO10 IL24 SNAP25 GPC1 CLK3 UBE2N CTCFL IL22 CYP11B2
SLC25A4 CACNA1B SAP30 ARL6IP5 TYMS IL10 NFE2L2 CCND1 ABRAXAS1 JUN TRPC1 AS3MT SORL1 TTI1 IGFBP7 USP28 MTOR GNPTG SPRTN SET TERF2IP SCN5A ABCA3 HNF1A CASP2
CCL2 RRN3 YBX1 KAT2B PPP2CA LAMA2 CUL4A DAPK1 AURKB UBE2V2 DGUOK TJP1 NOX1 SETDB1 CYP24A1 ATM MCM6 MAGED4 LHFPL5 JUNB RALBP1 DNMT1 CENPS DNTT BACH2
LRATD1 ARHGEF5 PMEPA1 NABP1 RREB1 TIPIN SOCS1 CENPCP1 MECOM INIP MIR107 GDF5 PNKP FYN DRD5 MGME1 MMAA HMGB2 RAD23A EVL HOXB5 ZNF300 IRF8 ATAD3B LIG4
STAG1 KDM5D AR TOP3A SLIT2 TAL1 DCLRE1A ERI1 MAPT MIR24-1 GATA5 KIT SLC5A8 EGLN1 PDGFB MIR199A1 DDB2 PURB PES1 ASXL1 GPX7 CYP3A4 POU2F3 HAND1 THRA
MT1G MUC2 TGM6 GDF10 TCL1A ALPL ATAD5 MIR449A SFPQ ZNF350 SDC2 NOX4 TFAM GZMA SLC16A4 UGT1A1 MTBP SLC6A3 SLC18A2 H2AC18 GABRA1 IL23A HIF1A CHUK TXN
SNAI2 PRDX5 EPCAM MBL2 PCDHA1 NRF1 SHOX2 CYBB TSC1 IFNA1 HOXA1 PTGFR PCBP2 HOXD9 SRCAP EPHX2 RHOJ SPR COL4A5 MAP3K7 HADHA YWHAE SPDEF ERCC1 ACTR5
GABPA FEN1 CNR1 SFRP2 PPARA ALK GMNN NEK1 CRABP2 VSX1 KLF8 KDM5C GRM1 YWHAZ MORF4L1 MIR31 MC1R CNTNAP2 MAPKAPK2 BCL3 NLRP1 NOD2 UPF1 SHPRH ASS1
HNRNPU NTS SMC6 FMOD SLC6A4 ELOB LARS1 CREB3L1 NGB COP1 HP1BP3 PARD3 LY86 PHF8 IL17A CDC6 COLEC11 SMARCB1 HESX1 EHMT2 MAD2L1 PRIMPOL STRA13 CDKN2D PSEN1
TRAF6 TNP2 ACP3 RPS3 ZNF365 RUNX3 APOBEC3F TINF2 BRAF GZMB CA2 ASH2L MEG3 CCM2 PTHLH PPP5C CD274 IER3 IGF2 THAP9 IL27 CYP2E1 POLH CADM1 BUB1
SLC25A13 TSPY1 GZMK HDAC2 MECP2 ADH5 RBX1 CABIN1 AKT1 ACIN1 SEPTIN2 SOSTDC1 CYP1A1 MIR196B NMNAT2 ENPP1 TARDBP MT-CO1 ZBTB24 PPP1R12A EREG ASF1B BRCC3 IRF7 MEST
RETREG1 RARA HELLS BTRC AKT3 RNF113A MAPK15 CDT1 CHEK2P2 HHEX KIR2DL1 FOXL2 BCAS2 SRSF6 BRD1 THOC1 RORA EIF3G SNCA PLG MT-ND2 PPP1R13B KLB PGK2 PRPS1
PAX1 NOTCH4 VEGFA ASCC3 CASR TBXA2R SLC30A9 EDAR TNF JAK2 RNF213 MME PYCARD CCNT1 CROCC TLR4 PRDM5 NUP62 GFAP TCF12 HUWE1 SLCO1B3 ELK1 TOX4 CTNS
BRCA2 SNRPN CASP6 TRIM39 STAT1 ARL11 SS18 RAG2 FANCL CASP3 S100A9 COPS5 ADRB3 RAD1 DUSP1 KIR2DL5A ZYX DDR1 CETN2 PARP10 OXR1 CA4 GDNF KAT7 BAZ1B
MIR26A1 SMARCA1 HBA1 TYR CYP4F2 PROM1 ITPA PLAUR TSNAX BNC2 IVL F3 AURKA EVC INS PTPRC TP53BP1 TNFSF13 NPY4R DKK1 MGMT CDKN2B-AS1 HNRNPUL1 RAD50 CEBPA
MT-ATP8 CHEK1 CYP21A2 CA14 PTPA AGK SLC9A3 PDXK CAT MMP1 SLC9A8 FCGR3B SUB1 ERCC2 ORC4 LHCGR APC KLF2 LPA SFTPD CLU CXXC1 CR2 AMELX CIAPIN1
PTPN6 SH3GL3 GZMM DYRK2 ARC BIN1 EEF1E1 RAD18 TRPA1 PPP2R5C IKZF3 SULT1E1 MYBL2 ZRANB3 PRMT5 SFRP4 PELP1 PRNP UCMA KDM1A NKX2-1 TGFBR3 CCN2 IDH2 BAK1
TFAP4 RAB3A FMR1 POU4F3 TSC22D3 PDK1 PRKAA1 FOXO4 GAPDH TBX18 TERF2 OCLN SLC7A1 POLDIP3 CDKN2B POLN DNMT3B YAP1 REXO4 TDG MCPH1 BCL2 UNC5C WFS1 L3MBTL1
APOE SNAPC4 MACROH2A1 FRA1H NAT2 LDB1 SGPL1 POLRMT GAN SLC11A1 ALPK2 CFTR TLR2 POLR2A TET1 PPP4R2 HELB MIR9-2 ACAT1 NFKBIA ING1 MOV10 NR1I2 SARM1 MIR9-1
NEK4 CRH FH RPAP1 IL2RG RANBP9 HTN3 GADD45B DOC2B GFER CAPG STK11 RBBP6 BANF1 TNFRSF11B WNT1 ERCC4 ATOX1 C1orf56 NCOA3 MCM2 TACSTD2 FGR HLA-DQB1 ID1
GJC1 PSMD14 ZNF331 DNAJB6 FANCF KRAS MIR10A FOLH1 TFIP11 AATF PALB2 SSB TG ACTN3 ZFPM1 UNG BARD1 SMAD4 HELQ TDP2 NTHL1 PRKCZ KAT2A SUCLG2 SUPV3L1
LOXL1 PRRX1 BAZ1A CLDN18 FBN2 POLR1H KCNQ1OT1 POLD1 PLD1 TLR8 SRSF1 PLA2R1 XRCC5 POU1F1 TRIM33 CEBPB RUVBL2 ERCC5 PRKN MYB BMP7 SIRT1 CCNO SPTB DPYSL2
PHOX2A TDP1 ITGA4 DDX21 SMARCC1 NKX2-5 HLA-A SCN1A KMT5B CENPT ESR1 AGR2 P2RY12 REST KLLN YWHAG SMARCA4 RUNX1T1 BIRC5 NPM3 CEP250 DDB1 WRN NFAT5 NCAPD2
CCR7 NUDT5 ELL BAX TGFBR2 XPO1 APOA5 FOXD4 TREX2 MC4R TNFSF10 AFF2 UBE2T GINS2 DHRS2 CC2D1A TMPRSS2 PIAS2 TPD52 GSN FTO REV3L DRD4 DFFB PMEL
RASSF5 DPYSL4 ID3 MLH1 BGLAP UVSSA APP TLK2 CYP19A1 STK39 ATF5 GMEB1 IRF1 SLC5A5 FBP1 POLM ATP10A KMT2A TSC22D4 TGFBI VCAM1 HMOX1 SOX4 CRY2 CASP8
CCL26 CALD1 HERC2 TUBG1 LGALS7 PDLIM4 BCCIP ELSPBP1 TMEM18 NAA10 HNRNPC E2F7 PRKACA ALKBH3 SIRT6 CTSB IFNL3 ATMIN ARID3A DAXX ABCA7 FOS ADIPOQ KCNA3 SERPINB5
CD34 KLK10 MIR630 SMYD3 ELK4 MIR519D TP73 PPP1CC MIR106B DDIT3 PPHLN1 LOC100128356 CALCA ADM ADAMTS4 SREBF1 CTLA4 ING2 AMOT TTR WEE1 NR4A2 CDK6 IFNL1 CXXC5
UHRF1 RP2 AIFM1 ATXN3 GSTP1 TERT CDH13 RAD51D POU5F1 F2R TIRAP MAML1 TK1 MDM2 COIL PTTG1 SMARCAL1 CMTM2 RELN SP1 MIR18A CRP MAPK1 ADORA2A RECQL4
REV1 TRIP10 NMNAT1 IL1B CBX5 EIF2A NEUROG1 TFAP2A UHRF2 SLC22A1 AMELY KDM5B IMPDH2 TH CHM MBD3 GLA WDHD1 CYP11B1 CDK10 EIF2AK3 H3C14 DET1 HSD11B2 RFC2
MPO ANK1 TOP2B TIMP2 VKORC1 OXGR1 ARSA DFFA RAD54L2 ATP1A3 ADRB1 PODXL CA9 SLC45A3 PRM2 PCDH10 COMT XRCC6P5 IRF6 ZHX1 ARID1B MXD1 ULK1 PLK3 SGCE
TK2
